# inositol-1,4,5-trisphosphate 3-kinase activity

Organism: Homo sapiens
Source: Gene Ontology annotations
Aspect: molecular function
Evidence codes: EXP inferred from experiment; IBA biological aspect of ancestor; IDA direct assay; IEA electronic annotation; TAS traceable author statement

Catalysis of the reaction: 1D-myo-inositol 1,4,5-trisphosphate + ATP = 1D-myo-inositol 1,3,4,5-tetrakisphosphate + ADP + H+.

Genes annotated directly (4):
- IPMK (inositol polyphosphate multikinase): enables, IDA PMID:30624931; TAS; IBA; IEA
- ITPKA (inositol-trisphosphate 3-kinase A): enables, IDA PMID:12747803; EXP PMID:15350214; TAS PMID:1654894; IDA PMID:1847047; 2 more
- ITPKB (inositol-trisphosphate 3-kinase B): enables, EXP PMID:11846419; IDA PMID:12747803; IDA PMID:1654894; TAS; 1 more
- ITPKC (inositol-trisphosphate 3-kinase C): enables, IDA PMID:11085927; IDA PMID:12747803; TAS; IEA

Identifier: GO:0008440
Parent terms: is a inositol trisphosphate kinase activity
